Transcription factor: PLAG1 (PLAG1 zinc finger)
Species: Homo sapiens
Database: ChEA3 tissue library, endocrine glands
Content: genes co-expressed with the factor in samples of this tissue

Co-expressed genes (300):
PDGFA PPM1N GFOD1 KLLN ZNF688 TNFSF13B PRRT2 LPAR4 NEUROD2 LCMT2 AC006509.7 HEPACAM GPM6A NMD3 SIX3 SCIN SCYL3 DPP6 RP11-628J14.1 LRRC69 PPM1K DNMT3A HS3ST1 ZNF302 NCALD
CACNA1A ZNF26 CLDN11 PHACTR1 PLEKHA3 ZNG1E SLC25A48 BTN3A2 KCNJ3 NOVA1 MTHFD2P1 MSR1 RP11-113I24.1 RPSAP48 MIXL1 ARID3A GBP1P1 CTD-2521M24.4 NKX3-1 SHOX CARMIL1 ANKS1B RASGEF1B KAT7 PTGR3
NPM1P40 RNF152 GMFB MED19 CRB1 USP8 MIX23 ME2 METTL2A RP11-154D6.2 UBE2D4 FGF23 AC000367.1 ZNF333 PCDHB1 APOOL MRPS23 NEUROD1 CDIN1 RP11-38O23.4 PAN3 B3GNT7 RAB12 ANKRD1 DCD
INPP5F SOX11 PCDHGA10 PRRG3 DAAM1 TTC39C NABP1 MARCHF6 ARID5B GPR85 DIS3L RPS6KA6 ATAD3C FAM124A RP11-93O17.2 MYADML FAM76A LRTM1 SLC60A2P1 RP11-354K4.1 BCDIN3D RP3-499B10.3 PGBD4 MYO15A APOBEC3D
VRK3 BMPR1B RBFOX3 RP5-928E24.4 UBE2N ZNF280B FANCD2 SINHCAFP3 SPATA4 EMP2 KCNJ15 ZC3H8 ERCC4 C5orf63 LYPD4 HNRNPA1P54 MORC2 ST8SIA1 RPGRIP1 MARVELD2 SLITRK2 AFMID ZNF3 SLC24A2 C16orf54
COMMD4 RHOXF2B GABBR2 SCLY HMGN1P14 BACH2 SRGAP1 SHH CHST5 GDPGP1 NDUFV3 MAFF RBM22P2 NOG RP11-484L7.1 SEZ6 EFNA5 NTNG1 RAD52 ARHGEF26 CRIPT RP13-93L13.2 ADD2 SENP2 CELF4
UBTFL11 MORN3 ZBTB8B AXL MARVELD3 FGF8 RP11-680E19.1 TRIM41 MARCKSL1P2 SLITRK5 RP11-179A10.2 EFR3B LIPH PLD5 HIF3A TBR1 CPEB1 DCUN1D3 DDX4 EEF1A1P31 KLRK1 RP11-43P5.1 CCDC170 MAST3 KCNJ2
RP11-324H7.1 BTBD7P1 DLX6 USP27X SSH1 ZNF268 MOGAT3 BCL11A GPALPP1 VLDLR SLC3A1 SP110 TIMM50 AC111200.2 CYP2C19 STK31 KNL1 RRN3P3 SENP5 LMOD3 ZNF419 WIPF3 CFAP251 AMER2 SCGB2A2
ESRRB TCL1B CD47 BTBD9 HNF4A CCNI2 EYA1 SEPTIN12 AC073055.2 BROX SCRG1 RPGRIP1L FOXP1 SLC13A5 RPS3AP46 FAM221A CHST12 GABRA3 GRM3 RSKR PDCD4 AC004953.1 DPPA3 NOX4 LRRK1
MPLKIP B3GAT2 GREM1 ADAMTS4 CTC-281F24.3 BUB1B EMX2 BUB3 RIN2 RP11-694O4.1 ZNF414 DNAJB5P1 STMP1 ZNF556 MMACHC IL5RA BUB3P1 SLC60A1 GJD2 PRXL2C RP11-462B18.1 PAQR8 CNOT9 SLC2A4 AC005086.2
ZNF121 TDRD12 RAB2B ZNG1C SYT14 NEDD4L RPL23AP15 SLC30A7 GEMIN6 RP11-24B13.2 XPNPEP3 MTND4LP30 MLLT3 PDZD7 RNF168 RP11-473P24.2 AC023274.4 COX6CP8 IGHD3OR15-3A IGHD3OR15-3B LA16C-17H1.3 RP11-622A1.1 RP5-1004I9.2 CH17-232I21.1 EXOGP1
RP11-11L12.2 CRIPTOP1 AC010153.3 RBMY3AP RP11-810P12.6 RP11-402D21.3 RP11-626K17.2 BRK1P2 CHEK2P3 PRR20FP RAB28P1 RP1-81D8.6 DEFB108A RPS29P28 MED13P1 AC006133.7 CTD-2017D15.1 MRPS5P4 RP11-12K11.1 RP11-132E11.4 DUX4L21 RP11-445P19.2 ABC12-47043100G14.2 ABC8-43014700C16.1 ABHD17AP7
